Organism: Candidozyma auris
Source: Gene Ontology annotations
Aspect: biological process
Evidence codes: IEA electronic annotation

Genes annotated directly (1):
- B9J08_001791: acts upstream of or within, IEA

GO term: DNA alkylation repair
The repair of alkylation damage in DNA, e.g. the removal of a non-physiological alkyl group from a nucleobase. This is usually mediated by DNA alkyltransferases.
Identifier: GO:0006307
Parent terms: is a DNA repair
